ZNF398
Homo sapiens, miEAA, NPInter mature

microRNAs (41):
- hsa-miR-520a-3p
- hsa-miR-20b-3p
- hsa-miR-302b-3p
- hsa-miR-361-3p
- hsa-miR-302a-3p
- hsa-miR-3188
- hsa-miR-520e-3p
- hsa-miR-106b-3p
- hsa-miR-302e
- hsa-miR-219a-1-3p
- hsa-miR-520d-3p
- hsa-miR-1226-3p
- hsa-miR-372-3p
- hsa-miR-519d-3p
- hsa-miR-302d-3p
- hsa-miR-3065-3p
- hsa-miR-135a-3p
- hsa-miR-3074-3p
- hsa-miR-219a-2-3p
- hsa-miR-3161
- hsa-miR-1236-3p
- hsa-miR-373-3p
- hsa-miR-635
- hsa-miR-106a-3p
- hsa-miR-330-3p
- hsa-miR-17-3p
- hsa-miR-141-3p
- hsa-miR-1299
- hsa-miR-520c-3p
- hsa-miR-512-3p
- hsa-miR-875-3p
- hsa-miR-194-5p
- hsa-miR-526b-3p
- hsa-miR-340-3p
- hsa-miR-520b-3p
- hsa-miR-20a-3p
- hsa-miR-93-3p
- hsa-miR-302c-3p
- hsa-miR-1298-5p
- hsa-miR-326
- hsa-miR-205-3p
